Kinase: ZAP70 (zeta chain of T cell receptor associated protein kinase 70)
Species: Homo sapiens
Database: KEA3, PhosphoSitePlus 2021 library
Content: substrates from PhosphoSitePlus

Substrates (9):
MAPK14 DUSP3 THEMIS DBNL LAT SHC1 LCP2 ZAP70 GAB2
